# spondyloarthropathy

Organism: Saccharomyces cerevisiae S288C
Source: Alliance of Genome Resources disease annotations
Evidence codes: IEA electronic annotation

Heterogeneous group of arthritic diseases sharing clinical and radiologic features. They are associated with the HLA-B27 ANTIGEN and some with a triggering infection. Most involve the axial joints in the SPINE, particularly the SACROILIAC JOINT, but can also involve asymmetric peripheral joints. Subsets include ANKYLOSING SPONDYLITIS; REACTIVE ARTHRITIS; PSORIATIC ARTHRITIS; and others.

Associated genes (2):
- NPP1 (nucleotide diphosphatase/phosphodiesterase NPP1): implicated via orthology, IEA based on Enpp1 (Mmu)
- NPP2 (nucleotide diphosphatase/phosphodiesterase NPP2): implicated via orthology, IEA based on Enpp1 (Mmu)

Further genes annotated to more specific terms (7):
PTP1, MET12, MET13, PRE3, SOD2, JHD2, ECM5

Identifier: DOID:1123
Synonyms: spondarthropathy; spondylarthrosis; spondyloarthropathies
Parent terms: is a arthropathy
Child terms with annotated genes: reactive arthritis (1); spondylitis (5); psoriatic arthritis (1)
